# autosomal dominant nonsyndromic deafness 12

Organism: Homo sapiens
Source: Alliance of Genome Resources disease annotations
Evidence codes: IAGP association of genotype and phenotype; IEA electronic annotation

An autosomal dominant nonsyndromic deafness that is characterized by prelingual onset and mid-frequency hearing loss and has material basis in mutation in the TECTA gene on chromosome 11q23.

Associated genes (1):
- TECTA (tectorin alpha): implicated via orthology, IEA based on Tecta (Mmu) | implicated, IAGP

Identifier: DOID:0110544
Synonyms: autosomal dominant deafness 12; autosomal dominant deafness 8; autosomal dominant deafness 8/12; AUTOSOMAL DOMINANT NONSYNDROMIC HEARING LOSS 12; DFNA12; DFNA8
Parent terms: is a autosomal dominant nonsyndromic deafness
